GO term: protein-lysine-acetyltransferase activity
Species: Candida albicans SC5314
Database: Gene Ontology annotations
Description: Catalysis of the reaction: L-lysyl-[protein] + acetyl-CoA = N6-acetyl-L-lysyl-[protein] + CoA + H+.
Identifier: GO:0061733
Synonyms: peptide-lysine-acetyltransferase activity; peptide-lysine-N-acetylase activity; peptide-lysine-N-acetyltransferase activity; protein acetylase activity; protein acetyltransferase activity; protein-lysine-N-acetylase activity
Parent terms: is a protein N-acetyltransferase activity
Child terms with annotated genes: histone acetyltransferase activity (21)
Aspect: molecular function
Evidence codes: IBA biological aspect of ancestor

Genes annotated directly (2):
- ECO1: enables, IBA
- NAT5 (peptide alpha-N-acetyltransferase subunit): enables, IBA

Further genes annotated to more specific terms (21):
EAF6, ACT1, SWC4, NAT4, GCN5, CAALFM_C407210WA, VID21, HAT2, NGS1, EAF3, RTT109, TRA1, HAT1, EAF7, ESA1, EPL1, YAF9, NBN1, SAS2, ARP4, SAS3
